GO term: chloroplast (part 3 of 5)
Species: Arabidopsis thaliana
Database: Gene Ontology annotations
Description: A chlorophyll-containing plastid with thylakoids organized into grana and frets, or stroma thylakoids, and embedded in a stroma.
Identifier: GO:0009507
Parent terms: is a plastid
Child terms with annotated genes: chloroplast thylakoid (535); granum (3); chloroplast starch grain (6); chloroplast stroma (813); chloroplast envelope (719); magnesium chelatase complex (4); chloroplast isoamylase complex (1); TOC-TIC supercomplex I (3)
Aspect: cellular component
Evidence codes: HDA high-throughput direct assay; IBA biological aspect of ancestor; IC inferred by curator; IDA direct assay; IEA electronic annotation; IPI physical interaction; ISM sequence model; ISS sequence or structural similarity; NAS non-traceable author statement; RCA reviewed computational analysis; TAS traceable author statement

Genes annotated directly, continued:
- GR: located in, HDA PMID:18431481; HDA PMID:25293756; IEA; ISM
- AT1G22700: located in, HDA PMID:18431481
- AT5G61670: located in, IDA PMID:26634929; IDA PMID:34405771; IEA
- PSBP-2: located in, HDA PMID:18431481; ISM
- SUVR2: located in, HDA PMID:18431481
- AT1G72030: located in, IDA PMID:32633465; IEA
- AT5G59610: located in, IDA PMID:23894646; ISM
- AT5G66090: located in, HDA PMID:18431481; HDA PMID:25293756; ISM
- LSF2: is active in, IBA | located in, HDA PMID:18431481; IDA PMID:22100529; IEA
- PREP1: is active in, IBA | located in, IDA PMID:14617063; HDA PMID:18431481; HDA PMID:25293756; IEA
- ACP2: located in, HDA PMID:18431481; HDA PMID:25293756; IEA; ISM
- EMB3123: is active in, IBA | located in, HDA PMID:18431481; IDA PMID:22495966; ISM
- FER2: located in, IEA; ISM; ISS PMID:11672431
- AT5G08720: located in, IDA PMID:26307378; ISM
- PSAE-2: located in, HDA PMID:18431481; HDA PMID:25293756; ISM
- OTP51 (endonuclease): located in, IEA; ISM PMID:18557832
- AT1G78620: located in, HDA PMID:18431481; ISM
- AT3G19990: located in, HDA PMID:18431481; ISM
- PLDALPHA1: located in, HDA PMID:18431481
- PSKR2: located in, HDA PMID:18431481
- LPPepsilon1: is active in, IBA | located in, IDA PMID:17652095
- GPDHp: located in, IDA; IEA; ISM
- AT1G63610: located in, HDA PMID:18431481; ISM
- HCF109: located in, IDA PMID:12468741; ISM
- DET3: located in, HDA PMID:18431481
- PGM: located in, HDA PMID:18431481; IEA; ISM
- CPFTSY: located in, IDA PMID:16813577; HDA PMID:18431481; HDA PMID:20061580; ISM
- AT5G55510: located in, IDA PMID:34064964
- NEET: located in, HDA PMID:18431481; IDA PMID:22562611; IEA
- ASA1: located in, TAS PMID:1392592; HDA PMID:18431481; IEA; ISM
- AT4G29590: located in, HDA PMID:18431481; HDA PMID:25293756; ISM
- PPD1: located in, HDA PMID:18431481; HDA PMID:25293756; ISM
- RPS1: located in, HDA PMID:18431481; IEA; ISM
- RBP31: located in, HDA PMID:18431481; HDA PMID:25293756; IDA PMID:7894017; IDA PMID:7972518; 2 more
- AT5G19370: located in, HDA PMID:18431481; IEA; ISM
- iPGAM1: located in, HDA PMID:18431481
- GSTU20: located in, HDA PMID:18431481
- MTO1: located in, HDA PMID:18431481; IEA; ISM
- AT1G17160: located in, HDA PMID:18431481; HDA PMID:25293756
- AT5G59250: located in, HDA PMID:18431481; ISM
- SPS2: is active in, IBA | located in, HDA PMID:18431481; IEA; ISM
- HO4: located in, IDA PMID:10072395; IEA
- pde191: located in, IDA PMID:26152711; IEA; ISM
- FC2: located in, IDA PMID:11602264; HDA PMID:18431481; IDA PMID:9753778; IEA; 1 more
- AT1G19720 (Pentatricopeptide repeat (PPR-like) superfamily protein): located in, HDA PMID:18431481; ISM
- EMB3119: located in, HDA PMID:18431481; HDA PMID:25293756; IEA; ISM
- CSR1: located in, HDA PMID:18431481; IEA; ISM
- AT5G24690 (plant/protein, putative (DUF3411)): located in, HDA PMID:18431481; ISM
- AT2G39000: located in, IDA PMID:25951519; IDA PMID:32633465; IEA
- OVA1: located in, IDA PMID:16251277; HDA PMID:18431481; HDA PMID:25293756; IEA; 1 more
- P40: located in, HDA PMID:18431481
- AT1G35420: located in, HDA PMID:18431481; HDA PMID:25293756; ISM
- AT1G07820: located in, HDA PMID:18431481
- FAP1: located in, HDA PMID:18431481; ISM
- GLU1: located in, HDA PMID:18431481; IDA PMID:19223513; HDA PMID:25293756; IEA; 1 more
- TPX1: located in, HDA PMID:18431481
- DHDPS2: located in, HDA PMID:18431481; IEA; ISM
- AT4G35080: is active in, IBA | located in, IDA PMID:32306898; ISM
- AT2G37500: located in, HDA PMID:18431481; IEA; ISM
- AT5G01590 (histone-lysine N-methyltransferase ATXR3-like protein): located in, HDA PMID:18431481
- AT5G12010: located in, HDA PMID:18431481
- SKL1: is active in, IBA | located in, HDA PMID:18431481; IEA; ISM
- ERD1: located in, HDA PMID:18431481; ISM
- AT1G26160: located in, HDA PMID:18431481; ISM
- IMPL2: located in, HDA PMID:18431481; IDA PMID:20023146; IEA; ISM
- AT4G31530: located in, HDA PMID:18431481; ISM
- IMS1: is active in, IBA | located in, HDA PMID:18431481; IEA; ISM
- AT1G67700: located in, HDA PMID:18431481
- CUE1: located in, HDA PMID:18431481; ISM
- AT1G08110: located in, HDA PMID:18431481; ISM
- AT1G15060: located in, HDA PMID:18431481; ISM
- LTO1: located in, HDA PMID:18431481; HDA PMID:25293756; ISM
- OEP6: located in, HDA PMID:18431481; ISM
- ABC4: located in, IDA PMID:15686525
- ENH1: located in, HDA PMID:18431481; ISM
- DGL: is active in, IBA | located in, IDA PMID:18267087; IEA
- URS000044BDB3_3702: located in, TAS PMID:10574454
- CR88: located in, HDA PMID:18431481; HDA PMID:25293756; ISM
- TADA: is active in, IBA | located in, IDA PMID:19460869; IEA
- CSP41A: located in, HDA PMID:18431481; HDA PMID:25293756; ISM
- PGR5: is active in, IBA | located in, HDA PMID:18431481; ISM
- PLSP1: located in, HDA PMID:18431481
- PPa6: located in, HDA PMID:18431481; HDA PMID:25293756; ISM
- AT1G33780: located in, HDA PMID:18431481; ISM
- YLS9: located in, IDA PMID:14666423
- VAR2: located in, IDA PMID:11134419; IDA PMID:14630971; HDA PMID:18431481; IEA; 1 more
- psbA: located in, HDA PMID:18431481; ISM
- AT2G17880: located in, IDA PMID:23894646; ISM
- ADT4: is active in, IBA | located in, IDA PMID:19136569; IEA; ISM
- AT2G41650: located in, HDA PMID:18431481
- APO2: is active in, IDA PMID:41560566 | located in, IEA; ISM
- AT3G46320: located in, HDA PMID:18431481
- AT2G34460: located in, HDA PMID:18431481; ISM
- PDE340 (P-loop containing nucleoside triphosphate hydrolases superfamily protein): located in, HDA PMID:18431481
- PDX1.1: located in, HDA PMID:18431481
- PLA-I{beta]2: located in, IDA PMID:19527719; IEA
- AT3G45770: located in, HDA PMID:18431481; ISM
- AT1G68680 (SH3/FCH domain protein): located in, HDA PMID:18431481
- CLPB3: located in, IDA PMID:16995899; HDA PMID:18431481; IEA
- NSI: located in, HDA PMID:18431481; IDA PMID:25250906; IDA PMID:29967049; IDA PMID:32354877; 2 more
- GRF3: located in, HDA PMID:18431481
- AT3G44160: is active in, IBA | located in, IDA PMID:25401771; ISM
- LOS2: located in, HDA PMID:18431481; ISM
- GGPS3 (geranylgeranyl pyrophosphate synthase 3): located in, IDA PMID:10759500; IEA; ISM
- TIP2: located in, HDA PMID:18431481; ISM
- FTSZ2-2: is active in, IBA | located in, IDA PMID:11554751; HDA PMID:18431481; IDA PMID:22823492; ISM
- ACA4: located in, HDA PMID:18431481
- AK-HSDH II: located in, HDA PMID:18431481; IEA; ISM
- MDAR1: located in, HDA PMID:18431481
- AT1G73820: located in, HDA PMID:18431481; ISM
- GLDP2: located in, HDA PMID:18431481
- AT2G18620: located in, IDA PMID:23729351; IEA; ISM
- PFI: located in, HDA PMID:18431481
- AT2G21530: located in, HDA PMID:18431481; HDA PMID:25293756; ISM
- CA1: is active in, IDA PMID:35036152 | located in, IDA PMID:17407539; HDA PMID:18431481; IDA PMID:20010812; HDA PMID:25293756; 2 more
- GAPA-2: located in, HDA PMID:18431481; HDA PMID:25293756; ISM
- ANTR2: located in, HDA PMID:18431481; IEA; ISM
- HPT1: located in, ISM; ISS PMID:11706191
- PRD1: located in, HDA PMID:18431481
- AT3G04920: located in, HDA PMID:18431481
- atpF: located in, TAS PMID:15032878; HDA PMID:18431481; ISM
- ADT1: is active in, IBA | located in, IDA PMID:19136569; IEA; ISM
- HPR: located in, HDA PMID:18431481
- PSY: located in, HDA PMID:18431481; IDA PMID:25675505; IDA PMID:37966976; ISM
- LOS1: located in, HDA PMID:18431481
- psaB: located in, HDA PMID:18431481; ISM
- DJ1B: located in, HDA PMID:18431481; IDA PMID:20406884; HDA PMID:25293756; IEA; 1 more
- LTA2: located in, HDA PMID:18431481; ISM
- EMB2799: located in, HDA PMID:18431481; ISM
- EMB1270: located in, IDA PMID:33802303; IEA
- LHCB4.1: located in, HDA PMID:18431481; ISM
- AGD2: located in, IDA PMID:14729919; HDA PMID:18431481; HDA PMID:25293756; IEA; 1 more
- TOC64-III (translocon at the outer membrane of chloroplasts 64-III): located in, HDA PMID:18431481; ISM
- AT5G57040: located in, HDA PMID:18431481; ISM
- AT3G59980: located in, HDA PMID:18431481; HDA PMID:25293756
- AT3G59870: located in, HDA PMID:18431481; HDA PMID:25293756; ISM
- GDC1: located in, HDA PMID:18431481; IDA PMID:21098677; ISM
- BCAT-2: is active in, IBA | located in, IDA PMID:12068099; IEA; ISM
- AT4G05090: located in, HDA PMID:18431481
- KIN2: located in, HDA PMID:18431481
- ATL5: located in, HDA PMID:18431481
- MDH (malate dehydrogenase): located in, HDA PMID:18431481; HDA PMID:20061580; HDA PMID:25293756; IDA PMID:9774405; 1 more
- AT3G07700: located in, HDA PMID:18431481
- AT1G14205: is active in, IBA | located in, IDA PMID:33168708; ISM
- RBCS2B: located in, HDA PMID:18431481; HDA PMID:25293756; IEA; ISM
- AT2G42750: located in, IDA PMID:23894646; ISM
- AT5G04440 (RAP release 2, galactose-binding-like domain protein, putative (DUF1997)): located in, HDA PMID:18431481
- psaA: located in, TAS PMID:10482661; HDA PMID:18431481; ISM
- emb1692: located in, IDA PMID:31447263
- LHCB2.1: located in, HDA PMID:18431481; ISM
- SSR16 (small subunit ribosomal protein 16): located in, HDA PMID:18431481; HDA PMID:20061580; IEA
- SPD1: located in, HDA PMID:18431481; IDA PMID:21045120; ISM
- NDF5 (NDH-dependent cyclic electron flow 5): located in, IDA PMID:19122188
- AT4G25030: located in, IDA PMID:29877165
- AT3G17830: located in, IDA PMID:23894646
- AT4G28740: located in, HDA PMID:18431481
- VHA-A3: located in, HDA PMID:18431481
- AT3G60750: is active in, IDA PMID:24328790 | located in, HDA PMID:18431481; HDA PMID:25293756; ISM
- AT2G17240: located in, IDA PMID:21365755; HDA PMID:25293756; IDA PMID:31937683
- AT2G40925: located in, HDA PMID:18431481
- AT3G18930: located in, IDA PMID:29877633
- AT1G70570: located in, HDA PMID:18431481; ISM
- UXS5: located in, HDA PMID:25293756
- PSAL: located in, HDA PMID:18431481; ISM
- EGY1 (Peptidase M50 family protein): is active in, IBA | located in, IDA PMID:15659096; HDA PMID:18431481; ISM
- GrxC5: located in, HDA PMID:18431481; HDA PMID:25293756; IEA; ISM
- AT5G13720: located in, HDA PMID:18431481; ISM
- AT3G09250: located in, HDA PMID:18431481
- AT5G16010: located in, HDA PMID:18431481
- AT1G73480: located in, IDA PMID:26932457; ISM
- AT2G35410: located in, HDA PMID:18431481; HDA PMID:25293756; ISM
- AT2G21385 (uncharacterized protein): located in, HDA PMID:18431481; ISM
- OVA4: is active in, IBA | located in, IDA PMID:16251277; HDA PMID:18431481; IEA; ISM
- AT5G59970: located in, HDA PMID:18431481
- AT1G56500: located in, HDA PMID:18431481; HDA PMID:25293756; ISM
- ERD14: located in, HDA PMID:18431481
- AT1G26680: located in, HDA PMID:18431481; ISM
- EMB1865: is active in, IBA | located in, HDA PMID:18431481; IEA; ISM
- PSAH2: located in, HDA PMID:18431481; ISM
- AT4G39110: located in, HDA PMID:18431481
- AT2G46910: located in, HDA PMID:18431481; ISM
- NADP-ME4: is active in, IBA | located in, IDA PMID:16113210; HDA PMID:25293756; IEA; ISM
- AT5G47190: located in, HDA PMID:18431481; IEA; ISM
- TRX-M4: located in, HDA PMID:18431481; HDA PMID:25293756; ISM
- FD1: located in, HDA PMID:18431481; HDA PMID:25293756; IEA; ISM
- AT1G12250: located in, HDA PMID:18431481
- AT3G09440: located in, HDA PMID:18431481; ISM
- LPA2 (low psii accumulation2): located in, HDA PMID:18431481; ISM
- TAPX: located in, HDA PMID:18431481; ISM
- AT3G18295: located in, HDA PMID:18431481
- AT3G12345: located in, HDA PMID:18431481; ISM
- ENO1: located in, IDA PMID:19223001; IEA; ISM
- CUTA: located in, IDA PMID:12795705; ISM
- PES1 (Esterase/lipase/thioesterase family protein): located in, HDA PMID:18431481; IDA PMID:22623494; ISM
- FKBP13: located in, HDA PMID:18431481; HDA PMID:25293756; IEA; ISM
- GUN4: is active in, IBA | located in, IDA PMID:12574634; HDA PMID:18431481; ISM
- HEMC: located in, HDA PMID:18431481; HDA PMID:25293756; IDA PMID:8000000; IEA; 1 more
- NOA1: is active in, IBA | located in, HDA PMID:18431481; IDA PMID:18469163; IEA; ISM
- LrgB (uncharacterized protein): located in, HDA PMID:18431481; ISM
- ATXR5: located in, IDA PMID:16771839; IEA
- PFK5: located in, IDA PMID:17485088; IEA; ISM
- AT1G54870: located in, IDA PMID:21169366; IEA; ISM
- AT3G54210: located in, HDA PMID:18431481; IEA; ISM
- AT5G52810 (NAD(P)-binding Rossmann-fold superfamily protein): located in, HDA PMID:18431481; IDA PMID:24237637; IEA; ISM
- CDT1A: located in, IDA PMID:15928083; HDA PMID:25293756; IEA
- AZI1: located in, IDA PMID:33342031; IEA
- RBCS3B: located in, HDA PMID:18431481; HDA PMID:25293756; IEA; ISM
- AT1G28530: located in, IDA PMID:24663344; ISM
- AT5G36210: located in, HDA PMID:18431481; HDA PMID:25293756
- ASE2: located in, HDA PMID:18431481; ISM
- APR1: is active in, IBA | located in, IEA; ISM; ISS PMID:8917600
- PYR4: located in, HDA PMID:18431481
- AT2G07687: located in, IDA PMID:36306001
- AT3G62530: located in, HDA PMID:18431481; ISM
- PSBQA (photosystem II subunit QA): is active in, IBA | located in, HDA PMID:18431481; HDA PMID:25293756; ISM
- AVP1 (Inorganic H pyrophosphatase family protein): located in, HDA PMID:18431481; ISM
- AT2G36145: located in, HDA PMID:18431481; ISM
- FNR1: located in, HDA PMID:18431481; IDA PMID:21219905; HDA PMID:25293756; ISM
- SSI2: located in, HDA PMID:18431481; HDA PMID:25293756; ISM
- AT2G01440 (DEAD/DEAH box RNA helicase family protein): located in, IDA PMID:26462909; IEA
- G4: located in, HDA PMID:18431481; ISM
- CH1: is active in, IBA | located in, IDA PMID:15805480; ISM; ISS PMID:10758481
- PRK: located in, HDA PMID:18431481; HDA PMID:25293756; IEA; ISM
- CCB1: is active in, IBA | located in, HDA PMID:18431481; IDA PMID:18593701; ISM
- PSAK: located in, HDA PMID:18431481; ISM
- ISA1: located in, HDA PMID:18431481; IEA; ISM
- AT2G17695: located in, HDA PMID:18431481
- RSY3: located in, ISM; ISS PMID:12068112
- DAD1: located in, IDA PMID:11595796; IEA
- GBSS1: located in, HDA PMID:18431481; IEA; ISM
- ACD2: is active in, IBA | located in, IDA PMID:10743659; IDA PMID:11149948; IDA PMID:16387834; HDA PMID:18431481; 2 more
- ALDH3I1: located in, HDA PMID:18431481; IEA; ISM
- rps11: located in, HDA PMID:18431481; IEA; ISM
- PRPL35: located in, HDA PMID:18431481; IEA; ISM
- GTE8: located in, HDA PMID:18431481
- AT4G02610 (Aldolase-type TIM barrel family protein): is active in, IBA | located in, IDA PMID:7890741; IEA; ISM
- AT5G42960: located in, HDA PMID:18431481
- AT2G19940: located in, HDA PMID:18431481; HDA PMID:25293756; IEA; ISM
- LIL3:2: located in, HDA PMID:18431481; ISM
- FH: located in, IDA PMID:26517126 | part of, IDA PMID:26517126
- AT4G13500 (uncharacterized protein): located in, HDA PMID:18431481; ISM
- PPD5: located in, HDA PMID:18431481; HDA PMID:25293756; ISM
- PDH-E1 ALPHA: located in, HDA PMID:18431481; IEA
- FTSZ2-1: is active in, IBA | located in, IDA PMID:11554751; HDA PMID:18431481; IDA PMID:22823492; ISM
- BPG2 (P-loop containing nucleoside triphosphate hydrolases superfamily protein): located in, HDA PMID:18431481; IDA PMID:19919572
- IMD3: located in, HDA PMID:18431481; ISM
- ADF3: located in, HDA PMID:18431481
- AT5G07020 (proline-rich family protein): located in, HDA PMID:18431481; ISM
- AT1G65230: located in, HDA PMID:18431481; ISM
- NAGK: located in, IDA PMID:16377628; HDA PMID:18431481; ISM
- AT5G46420: located in, HDA PMID:18431481; ISM
- PDE329: located in, HDA PMID:18431481; IEA; ISM
- AT5G55580: is active in, IBA | located in, IDA PMID:21464319; IDA PMID:32779277; IEA; ISM
- AT2G03850 (Late embryogenesis abundant protein (LEA) family protein): located in, HDA PMID:25005920; ISM
- AT3G61080: located in, HDA PMID:18431481; IEA; ISM
- TED4: located in, IDA PMID:10072395; HDA PMID:18431481; IDA PMID:19860740; HDA PMID:25293756; 2 more
- RPL9: located in, HDA PMID:18431481; IEA; ISM
- AT5G19500: located in, IDA PMID:22056429; ISM
- PUR7: located in, HDA PMID:18431481; IEA; ISM
- AT4G30620 (Putative BCR, YbaB family COG0718): located in, HDA PMID:18431481; IEA; ISM
- AGO2: located in, IDA PMID:40000658
- PTAC5: is active in, IBA | located in, HDA PMID:18431481; IEA; ISM
- ABCI7: located in, IDA PMID:15184673; IEA; ISM
- emb2458: located in, HDA PMID:18431481; ISM
- LOX3: is active in, IDA PMID:34638573 | located in, IEA; ISM
- MORF9 (plastid developmental protein DAG): colocalizes with, IPI with PAP2 PMID:28478183 | located in, HDA PMID:18431481; HDA PMID:25293756; IEA; ISM
- HO3: located in, IDA PMID:10072395; IEA; ISM
- RSH1: is active in, IBA | located in, HDA PMID:18431481; IDA PMID:18535838; IEA
- FAD7: located in, HDA PMID:18431481; NAS PMID:8754681; ISM; ISS PMID:8226956
- CFM2: is active in, IBA | located in, ISM; ISM PMID:18065687
- emb2004: located in, HDA PMID:18431481; ISM
- HCEF1: located in, HDA PMID:18431481; HDA PMID:25293756; ISM
- OVA6: located in, IDA PMID:16251277; IDA PMID:16517761; HDA PMID:18431481; IEA; 1 more
- ACP4: located in, HDA PMID:18431481; HDA PMID:25293756; IEA; ISM
- AT4G29490: located in, HDA PMID:25293756; ISM
- EDA30: located in, HDA PMID:18431481
- AT1G06380: located in, HDA PMID:18431481
- psbD: located in, HDA PMID:18431481
- AT2G23070: located in, IDA PMID:16926165; IEA
- AT2G43630: located in, HDA PMID:18431481; ISM
- TPR15: is active in, IBA | located in, IDA PMID:23894646
- AT2G41950: located in, HDA PMID:18431481; ISM
- AT5G66470: located in, HDA PMID:18431481; ISM
- ADCL: located in, IDA PMID:15500462; HDA PMID:18431481; HDA PMID:25293756; IDA PMID:31921255; 2 more
- HY2: located in, IDA PMID:11226195; IEA; ISM
- NS1: located in, IDA PMID:10824085; IDA PMID:16251277; HDA PMID:18431481; IEA; 1 more
- CRR28: is active in, IBA | located in, IDA PMID:19182104; IEA
- atpA (ATP synthase CF1 alpha subunit): located in, HDA PMID:18431481; ISM
- RUS4: located in, IDA PMID:31268148; ISM
- SRX: is active in, IBA | located in, IDA PMID:17217469; IDA PMID:21139087; IEA; ISM
- AT2G40600: located in, HDA PMID:25293756
- AT5G01950: located in, HDA PMID:18431481
- AT2G21960: located in, HDA PMID:18431481; ISM
- AT5G26830: is active in, IBA | located in, IDA PMID:16251277; ISM
- PRORP1: located in, IDA PMID:20473316; IEA
- AT1G77060: located in, HDA PMID:18431481; IEA; ISM
- emb2726: is active in, IBA | located in, IDA PMID:16980539; HDA PMID:18431481; IDA PMID:21139083; HDA PMID:25293756; 3 more
- SAMC1: located in, IDA PMID:17098813; HDA PMID:18431481
- AT2G22230: located in, HDA PMID:18431481; ISM
- PSRP6: is active in, IBA | located in, HDA PMID:18431481; IDA PMID:21923745; IEA; ISM
- TLP18.3: located in, HDA PMID:18431481; ISM
- AT4G22240: located in, HDA PMID:18431481; ISM | part of, IDA PMID:22269069
- RIP1: colocalizes with, IPI with PAP2 PMID:28478183 | located in, IDA PMID:22566615; IEA; ISM
- MS3: is active in, IBA | located in, IDA PMID:15024005; HDA PMID:18431481; HDA PMID:25293756; IEA; 1 more
- APS3: located in, NAS PMID:10806350; ISM
- LYC: located in, TAS PMID:8837512; IEA; ISM
- AT4G09040: located in, HDA PMID:18431481; HDA PMID:25293756; IDA PMID:31123048; ISM
- AT5G13030: colocalizes with, IDA PMID:29576081 | located in, HDA PMID:18431481; ISM
- AT2G01755: located in, HDA PMID:18431481
- AT4G26370: located in, HDA PMID:18431481; ISM
- CSD2: located in, HDA PMID:18431481; HDA PMID:25293756; IDA PMID:9765550; IEA; 1 more
- AT5G11600: located in, HDA PMID:25293756
- AT4G34730: located in, HDA PMID:18431481; IDA PMID:24214533; IEA; ISM
- SIGF: is active in, IBA | located in, IDA PMID:10984613; IEA; ISM
- AT5G52970: located in, HDA PMID:18431481; ISM
- emb2746: is active in, IBA | located in, HDA PMID:18431481; IDA PMID:22033332; IEA
- AT5G61190: located in, HDA PMID:18431481
- AT1G55805: is active in, IBA | located in, IDA PMID:24203231; HDA PMID:25293756; IEA; ISM
- AT2G45290: is active in, IDA PMID:24328790 | located in, HDA PMID:18431481; HDA PMID:25293756; ISM
- GUN1: is active in, IBA | located in, IDA PMID:17395793; IEA; ISM
- STR16: located in, IDA PMID:15181206; IEA; ISM
- COG0212: located in, HDA PMID:18431481; IDA PMID:21538139; IEA; ISM
- OPS: located in, HDA PMID:25293756
- AT5G20290: located in, HDA PMID:18431481
- KEA3: located in, HDA PMID:18431481; IDA PMID:24794527; ISM
- AT4G12060: located in, HDA PMID:18431481; HDA PMID:25293756; IEA; ISM
- UKL2: is active in, IBA | located in, IDA PMID:21828290; IEA
- AT1G21065: located in, HDA PMID:18431481
- EMB3144: located in, HDA PMID:18431481; IEA; ISM
- AT3G61870: located in, HDA PMID:18431481; ISM
- LUT1: located in, HDA PMID:18431481; TAS PMID:8837513; IEA; ISM
- AT2G44920: located in, HDA PMID:18431481; HDA PMID:25293756
- CLPP3: located in, HDA PMID:18431481; HDA PMID:25293756; ISM
- PDIL1-2: located in, HDA PMID:18431481; ISM
- cPT4: located in, HDA PMID:18431481
- DHS2: located in, TAS PMID:1681544; HDA PMID:18431481; IEA; ISM
- G6PD4: located in, ISM; ISS PMID:15634201
- SIB2: located in, ISS; IEA
- GPX1 (glutathione peroxidase 1): located in, HDA PMID:18431481; HDA PMID:20061580; IDA PMID:28102911; IEA; 2 more
- ACHT5: is active in, IBA | located in, IDA PMID:19109414; IEA; ISM
- ATBCAT-5: is active in, IBA | located in, IDA PMID:12068099; HDA PMID:18431481; IEA; ISM
- AT1G51110: located in, HDA PMID:18431481; ISM
- AT4G33760: located in, IDA PMID:16251277; HDA PMID:18431481; IEA; ISM
- OVA2: located in, HDA PMID:18431481; IEA; ISM
- MFP1: located in, HDA PMID:18431481; IEA
- FIB: located in, HDA PMID:18431481; ISM
- GA1: is active in, IBA | located in, IDA PMID:7994182; IEA; ISM
- MSL2: located in, HDA PMID:18431481
- OTP80: is active in, IBA | located in, IDA PMID:19934379; IEA
- LHCB4.2: located in, HDA PMID:18431481; ISM
- PSBQ-2: is active in, IBA | located in, HDA PMID:18431481; HDA PMID:25293756; ISM
- mMDH1: located in, HDA PMID:18431481; ISM
- AT5G39520: located in, IDA PMID:31773253
- AT2G25870: located in, IDA PMID:21365755; IDA PMID:25810095
- CARB: located in, HDA PMID:18431481; HDA PMID:25293756; IEA; ISM
- CYP97B3: located in, HDA PMID:18431481
- AT5G15190: located in, HDA PMID:18431481
- UPP: located in, HDA PMID:18431481; IEA; ISM
- AT5G48220: located in, HDA PMID:18431481; ISM
- WRKY53: located in, HDA PMID:18431481
- ndhC: located in, HDA PMID:18431481; TAS PMID:8768377
- RAD52-2: located in, HDA PMID:18431481; IDA PMID:22202891; IEA; ISM
- FDH: is active in, IBA | located in, IDA PMID:11074273; IEA
- PKP-ALPHA: located in, IDA PMID:17892448; HDA PMID:18431481; HDA PMID:25293756; ISM
- EMB3126: located in, HDA PMID:18431481; IEA; ISM
- GPT2: located in, IDA PMID:32111666
- EMB3127: located in, HDA PMID:18431481; IEA; ISM
- AT1G24610: located in, HDA PMID:18431481; ISM
- APL1: located in, HDA PMID:18431481; HDA PMID:25293756; IEA; ISM
- PGLP1: located in, HDA PMID:18431481; HDA PMID:25293756; IEA; ISM
- AT2G43030: located in, HDA PMID:18431481; IEA; ISM
- APR2 (5'adenylylphosphosulfate reductase 2): is active in, IBA | located in, HDA PMID:18431481; IEA; ISM
- PBCP: is active in, IBA | located in, HDA PMID:18431481; IDA PMID:22706287; IDA PMID:28815858; ISM
- CLP2: located in, HDA PMID:18431481; HDA PMID:25293756; IEA; ISM
- AT5G22580: located in, HDA PMID:18431481
- LPA66: is active in, IBA | located in, IDA PMID:19448041; ISM
- TK1b: located in, IDA PMID:30317699; ISM
- AT4G34450: located in, HDA PMID:18431481
- AT1G42960: located in, HDA PMID:18431481; ISM
- AGT (alanine:glyoxylate aminotransferase): located in, HDA PMID:18431481
- Tic20-IV: located in, IDA PMID:21874592
- MTA: located in, HDA PMID:18431481
- AT5G52010: located in, IDA PMID:40170352; ISM
- AT5G66720: located in, HDA PMID:18431481
- AT1G76140: located in, HDA PMID:18431481; HDA PMID:25293756; ISM
- PDE334: located in, HDA PMID:18431481; ISM
- HRS1: is active in, IBA | located in, IDA PMID:16251277; HDA PMID:18431481; IDA PMID:9684861; IEA; 1 more
- AT3G15520 (Cyclophilin-like peptidyl-prolyl cis-trans isomerase family protein): is active in, IBA | located in, HDA PMID:18431481; ISM
- CYP71A16 (cytochrome P450, family 71, subfamily A, polypeptide 16): located in, HDA PMID:18431481
- AT5G18140: located in, IDA PMID:23894646; ISM
- ACYB-2: located in, HDA PMID:18431481
- CHLM (magnesium-protoporphyrin IX methyltransferase): located in, HDA PMID:18431481; ISM
- AT1G78930: located in, IDA PMID:21464319
- AT3G25480: is active in, IBA | located in, HDA PMID:18431481; IEA; ISM
- FTM1: is active in, IDA PMID:24368335 | located in, IEA; ISM
- rps3: located in, HDA PMID:18431481; IEA; ISM
- SYNC1: located in, IDA PMID:10824085
- MAP1C: located in, TAS PMID:15681659; HDA PMID:18431481; IEA; ISM
- MS2: is active in, IBA | located in, HDA PMID:18431481; IDA PMID:21813653; IEA; ISM
- ycf3: located in, TAS PMID:10574454; ISM
- RPL18: located in, HDA PMID:18431481
- GSTF2: located in, HDA PMID:18431481
- AT2G44870: located in, HDA PMID:18431481; ISM
- NAP7: is active in, IBA | located in, IDA PMID:15184673; HDA PMID:18431481; IEA; ISM
- AT1G07040: located in, HDA PMID:25293756; IEA; ISM
- AT5G57170: located in, HDA PMID:18431481; ISM
- PDE338 (Nucleic acid-binding proteins superfamily): located in, IDA PMID:24053212; IDA PMID:27462450; IDA PMID:30962391; IEA; 1 more
- AT3G18680: located in, HDA PMID:18431481; IDA PMID:30409856; ISM
- AT3G60440: located in, HDA PMID:18431481
- NdhM (subunit NDH-M of NAD(P)H:plastoquinone dehydrogenase complex): located in, HDA PMID:18431481; ISM
- PPD6: located in, HDA PMID:18431481; HDA PMID:25293756; ISM
- RPH1: is active in, IBA | located in, HDA PMID:18431481; IDA PMID:19170932; IEA; ISM
- CLPP4: located in, HDA PMID:18431481; HDA PMID:25293756; ISM
- MC5: located in, HDA PMID:18431481
- PLA-I{gamma}1: located in, IDA PMID:19527719; IEA
- AT5G23240: is active in, IBA | located in, IDA PMID:23894646; IEA; ISM
- APK: located in, IDA PMID:19304933; IEA; ISM
- CLPC1: located in, IDA PMID:15659100; HDA PMID:18431481; HDA PMID:25293756; ISM
- CARA (carbamoyl phosphate synthetase A): located in, HDA PMID:18431481; HDA PMID:25293756; IEA; ISM
- SIP1: located in, HDA PMID:18431481
- AT2G04700: located in, HDA PMID:18431481; IEA; ISM
- AT2G22360: located in, HDA PMID:18431481; IDA PMID:23894646; IEA
- APX3: is active in, IBA | located in, HDA PMID:18431481
- AK-HSDH I (aspartate kinase-homoserine dehydrogenase i): located in, HDA PMID:18431481; IEA; ISM
- TPS-CIN: located in, IDA PMID:25640950; IEA; ISM
- AT1G18440: located in, HDA PMID:18431481; ISM
- AT2G44640: located in, HDA PMID:18431481
- AT3G52155 (Phosphoglycerate mutase family protein): located in, HDA PMID:18431481; IEA; ISM
- rbcL (ribulose-1,5-bisphosphate carboxylase/oxygenase large subunit): located in, HDA PMID:18431481; HDA PMID:25293756; IEA; ISM
- VAT1: located in, IDA PMID:28388946; IEA; ISM
- ndhH: located in, HDA PMID:18431481; TAS PMID:8768377; ISM
- AT2G17630 (Pyridoxal phosphate (PLP)-dependent transferases superfamily protein): located in, HDA PMID:18431481; HDA PMID:25293756; IEA; ISM
- MDAR6: located in, HDA PMID:18431481; HDA PMID:25293756; IEA; ISM
- AT2G35490: located in, HDA PMID:18431481; ISM
- LOX4: is active in, IDA PMID:34638573 | located in, IEA; ISM
- CRR22: is active in, IBA | located in, IDA PMID:19182104; IEA; ISM
- AT3G56830: is active in, IBA | located in, IDA PMID:20087601; ISM
- AT2G34620: is active in, IBA | located in, IDA PMID:21464319; ISM
- AT5G42765: located in, HDA PMID:18431481; ISM
- TWN2: located in, IDA PMID:16251277; ISM
- AtSPO22: located in, HDA PMID:18431481
- FTSZ1-1: located in, HDA PMID:18431481; ISM
- RFNR2: located in, HDA PMID:25293756; IEA; ISM
- DIT2.1: located in, HDA PMID:18431481; ISM
- ABCB25: located in, HDA PMID:18431481
- AT5G63100: located in, HDA PMID:18431481; ISM
- AT2G04400: located in, HDA PMID:18431481; IEA; ISM; ISS PMID:7890741
- LOX2 (lipoxygenase 2): is active in, IDA PMID:34638573 | located in, IDA PMID:11117257; HDA PMID:18431481; HDA PMID:25293756; TAS PMID:7567995; 3 more
- GAPB: located in, HDA PMID:18431481; HDA PMID:25293756; ISM; ISS PMID:1398114
- MORF2: located in, IDA PMID:12678554; HDA PMID:18431481; IEA
- AT1G32160: located in, HDA PMID:18431481
- AT4G13110: located in, HDA PMID:18431481; ISM
- J20: is active in, IBA | located in, IDA PMID:23894646; IDA PMID:24104567; IEA; ISM
- AT1G77090: located in, HDA PMID:18431481
- SS3: is active in, IBA | located in, HDA PMID:18431481; IEA; ISM
- AT2G26190: located in, IDA PMID:29951071; ISM
- MAM1: is active in, IBA | located in, HDA PMID:18431481; IEA; ISM; ISS PMID:11706188
- PAKRP1: located in, HDA PMID:25293756
- AT2G30550: located in, IDA PMID:19527719; IEA
- CLT2 (CRT (chloroquine-resistance transporter)-like transporter 2): located in, HDA PMID:18431481
- ACO3: located in, HDA PMID:18431481; HDA PMID:25293756; IDA PMID:29877633; ISM
- CJD1: located in, HDA PMID:18431481; ISM
- CHLI1: located in, HDA PMID:18431481; IDA PMID:2158442; HDA PMID:25293756; IEA; 1 more
- VTE5: is active in, IDA PMID:38124486; IBA | located in, HDA PMID:18431481; ISM
- NDPK2: located in, HDA PMID:18431481; IEA; ISM
- BAM4: is active in, IBA | located in, IDA PMID:18390594; IEA
- AT2G21340: located in, HDA PMID:18431481; IDA PMID:26055508; ISM
- TPR16: located in, IDA PMID:23894646
- AT5G65840: located in, HDA PMID:18431481
